Organism: Caenorhabditis elegans
Source: WormEnrichr library Phenotypes WormBase 2018
Set type: genes associated with a phenotype

Genes (86):
- 21ur-12960 (ncRNA)
- act-1 (Actin-1)
- act-2 (Actin-2)
- act-3 (Actin-3)
- act-4 (Actin;Actin-4)
- air-2 (Aurora/IPL1-related protein kinase 2)
- arf-1 (ADP-ribosylation factor 1-like 2)
- arx-1 (Actin-related protein 3)
- atl-1 (Serine/threonine-protein kinase ATR;non-specific serine/threonine protein kinase)
- atn-1 (Alpha-actinin, sarcomeric)
- atx-2 (Ataxin-2 homolog;Sm domain-containing protein)
- bec-1 (Beclin homolog)
- C33D9.13 (uncharacterized protein)
- cap-2 (F-actin-capping protein subunit beta)
- capg-1 (Condensin complex subunit capg-1)
- capg-2 (CAP-G condensin subunit)
- chc-1 (putative clathrin heavy chain 1)
- citk-1 (Phorbol-ester/DAG-type domain-containing protein)
- citk-2 (Phorbol-ester/DAG-type domain-containing protein)
- copa-1 (Coatomer subunit alpha)
- copb-1 (Coatomer subunit beta)
- cor-1 (Coronin-like protein cor-1)
- crt-1 (Calreticulin)
- cye-1 (G1/S-specific cyclin-E)
- cyk-1 (WAPL domain-containing protein)
- cyn-4 (Peptidyl-prolyl cis-trans isomerase 4)
- dpy-23 (AP-2 complex subunit mu)
- drp-1 (Dynamin-1-like protein drp-1)
- dyn-1 (Dynamin)
- eat-3 (Dynamin-like GTPase OPA1, mitochondrial)
- ecps-1 (Proteasome component Ecm29 N-terminal domain-containing protein)
- ect-2 (Protein ECT2)
- eef-1A.1 (Elongation factor 1-alpha)
- enpl-1 (Endoplasmin homolog)
- erh-1 (Enhancer of rudimentary homolog)
- esyt-2 (C2 domain-containing protein)
- F21H12.3 (uncharacterized protein)
- F35A5.8 (BAR domain-containing protein;SH3 domain-containing GRB2-like protein B1)
- F46F11.1 (Inositol hexakisphosphate and diphosphoinositol-pentakisphosphate kinase)
- F53E2.2 (Actin-depolymerizing factor 1)
- fln-1 (Calponin-homology (CH) domain-containing protein;FiLamiN (actin binding protein) homolog)
- fzr-1 (Fizzy-related protein homolog)
- gck-1 (Germinal center kinase 1;non-specific serine/threonine protein kinase)
- gck-4 (Protein kinase domain-containing protein)
- gdi-1 (Rab GDP dissociation inhibitor)
- H31G24.1 (Basic proline-rich protein)
- hsp-3 (Heat shock 70 kDa protein C)
- hum-8 (Myosin motor domain-containing protein)
- jac-1 (Fibronectin type-III domain-containing protein;Juxtamembrane domain-associated catenin)
- kel-8 (BACK domain-containing protein;BTB domain-containing protein;Kelch-like protein 8)
- kle-2 (Condensin-2 complex subunit kle-2)
- klp-12 (Kinesin-like protein klp-12)
- klp-19 (Kinesin-like protein klp-19)
- mes-2 (Histone-lysine N-methyltransferase mes-2)
- mog-4 (putative pre-mRNA-splicing factor ATP-dependent RNA helicase mog-4)
- mog-5 (putative pre-mRNA-splicing factor ATP-dependent RNA helicase mog-5)
- nex-2 (Annexin)
- npp-20 (Protein SEC13 homolog)
- pes-7 (Calponin-homology (CH) domain-containing protein)
- plst-1 (Calponin-homology (CH) domain-containing protein)
- ptc-1 (Protein patched homolog 1;SSD domain-containing protein)
- ptc-2 (pseudo)
- R08F11.1 (Glycosyl-hydrolase family 116 catalytic region domain-containing protein;Non-lysosomal glucosylceramidase)
- R09B5.11 (Facilitated glucose transporter homolog)
- rab-5 (small monomeric GTPase)
- rack-1 (Small ribosomal subunit protein RACK1)
- rga-8 (Rho-GAP domain-containing protein)
- rme-1 (Dynamin-type G domain-containing protein)
- scyl-1 (Protein kinase domain-containing protein)
- sec-23 (Protein transport protein SEC23)
- sec-3 (Exocyst complex component 1)
- sec-31 (WD_REPEATS_REGION domain-containing protein)
- smc-4 (Structural maintenance of chromosomes protein 4)
- snx-1 (PX domain-containing protein)
- srj-34 (pseudo)
- T12A7.7 (pseudo)
- tor-2 (Torsin)
- unc-11 (Phosphatidylinositol-binding clathrin assembly protein unc-11)
- unc-44 (AO66 ankyrin;Ankyrin-2;Trans-sialidase;UNC-44;ZU5 domain-containing protein)
- unc-60 (Actin-depolymerizing factor 2)
- unc-73 (CRAL-TRIO domain-containing protein;DH domain-containing protein;Rho guanine nucleotide exchange factor 26;Triple functional domain protein)
- vab-10 (Calponin-homology (CH) domain-containing protein;GAR domain-containing protein;Microtubule-actin cross-linking factor 1;Nesprin-1;Spectrin beta chain)
- Y47G6A.18 (Golgi phosphoprotein 3 homolog sauron)
- Y57A10A.5 (SPK domain-containing protein)
- Y73B3B.1 (Calponin-homology (CH) domain-containing protein)
- Y73B3B.3 (Signal transduction histidine kinase)

Gene set: germ cell morphology variant WBPhenotype:0000900
